Organism: Mus musculus
Source: miEAA, GO Annotations indirect mature

microRNAs (21):
- mmu-miR-1931
- mmu-miR-19a-3p
- mmu-miR-19b-3p
- mmu-miR-344d-3p
- mmu-miR-344e-3p
- mmu-miR-369-3p
- mmu-miR-374b-5p
- mmu-miR-410-3p
- mmu-miR-466d-5p
- mmu-miR-466f-3p
- mmu-miR-466h-5p
- mmu-miR-466i-5p
- mmu-miR-466j
- mmu-miR-466k
- mmu-miR-466l-5p
- mmu-miR-466m-5p
- mmu-miR-466n-5p
- mmu-miR-467f
- mmu-miR-669m-5p
- mmu-miR-679-3p
- mmu-miR-875-3p

microRNA set: 5-methylcytosine catabolic process (GO:0006211)
